Organism: Mus musculus
Source: Gene Ontology annotations
Aspect: biological process
Evidence codes: IBA biological aspect of ancestor; IEA electronic annotation; ISO sequence orthology

Genes annotated directly (4):
- Mthfr (methylenetetrahydrofolate reductase): involved in, IEA
- Bhmt2 (betaine-homocysteine methyltransferase 2): involved in, IEA; ISO
- Gnmt (glycine N-methyltransferase): involved in, IBA; ISO; IEA
- Hnmt (histamine N-methyltransferase): involved in, ISO; IEA

Genes annotated directly: involved in, ISO (5):
- Amd1
- Amd2
- Gamt (guanidinoacetate methyltransferase)
- Pcmt1 (protein-L-isoaspartate (D-aspartate) O-methyltransferase 1)
- Pemt (phosphatidylethanolamine N-methyltransferase)

Further genes annotated to more specific terms (13):
Ahcyl2, Mat2a, Mettl16, Ahcyl1, Mat1a, Mat2b, Mtrr, Apip, Enoph1, Mtap, Adi1, Mri1, Ahcy

GO term: S-adenosylmethionine metabolic process
The chemical reactions and pathways involving S-adenosylmethionine, S-(5'-adenosyl)-L-methionine, an important intermediate in one-carbon metabolism.
Identifier: GO:0046500
Synonyms: S-adenosyl methionine metabolic process; S-adenosyl methionine metabolism; S-adenosylmethionine metabolism; SAM metabolic process
Parent terms: is a sulfur compound metabolic process
Child terms with annotated genes: S-adenosylmethionine biosynthetic process (4); L-methionine cycle (10); S-adenosylmethionine catabolic process (3)
